# abnormal circulating hormone level

Organism: Mus musculus
Source: Mouse Genome Informatics, Mammalian Phenotype annotations of single-gene genotypes
Further genes annotated only to more specific terms: 875

any anomaly in the blood concentration of any of the chemical substances that have specific regulatory effects on the activity of a certain organ or organs; originally applied to substances secreted by various endocrine glands and transported in the bloodstream to the target organs, it is sometimes extended to include substances that are not produced by the endocrine glands but that have similar effects

Genes whose perturbation gives this phenotype (40):
- Maoa (monoamine oxidase A): Maoa<Tg(H2-K1-Ifnb1)8Seif>/? PMID:16112493
- Aldh2 (aldehyde dehydrogenase 2, mitochondrial): Aldh2<tm1Dmro>/Aldh2<+> PMID:29677191
- Grem2 (gremlin 2, DAN family BMP antagonist): Grem2<em1Stpg>/Grem2<em1Stpg> PMID:34333627
- Prkg1 (protein kinase, cGMP-dependent, type I): Prkg1<tm2.1Naw>/Prkg1<tm2.1Naw> PMID:18443297
- Socs2 (suppressor of cytokine signaling 2): Socs2<tm1Wehi>/Socs2<tm1Wehi> PMID:22562833
- Inhba (inhibin beta-A): Inhba<tm2Zuk>/Inhba<tm2Zuk> PMID:10932194
- Itprid2 (ITPR interacting domain containing 2): Itprid2<tm1Sawa>/Itprid2<tm1Sawa> PMID:19156225
- Irs2 (insulin receptor substrate 2): Irs2<tm1Mfw>/Irs2<tm1Mfw> PMID:11014193
- Tmem174 (transmembrane protein 174): Tmem174<tm1Myz>/Tmem174<tm1Myz> PMID:35459732
- Cavin1 (caveolae associated 1): Cavin1<tm1Pfp>/Cavin1<tm1Pfp> PMID:18840361
- Sertad2 (SERTA domain containing 2): Sertad2<Gt(OST98734)Lex>/Sertad2<Gt(OST98734)Lex> PMID:23291629
- Gpr26 (G protein-coupled receptor 26): Gpr26<tm1Yugs>/Gpr26<tm1Yugs> PMID:22815809
- Ildr1 (immunoglobulin-like domain containing receptor 1): Ildr1<Gt(D178D03)Wrst>/Ildr1<Gt(D178D03)Wrst> PMID:23863714
- Igf2r (insulin-like growth factor 2 receptor): Igf2r<tm2Arge>/Igf2r<+> PMID:8806828; Igf2r<tm1Arge>/Igf2r<+> PMID:8806828; Igf2r<tm2Arge>/Igf2r<tm2Arge> PMID:8806828; 2 more
- Prkaa1 (protein kinase, AMP-activated, alpha 1 catalytic subunit): Prkaa1<tm1Sbj>/Prkaa1<tm1Sbj> PMID:19050047
- Tsc22d3 (TSC22 domain family, member 3): Tsc22d3<tm1.2Hum>/Y PMID:22556341
- Gnrhr (gonadotropin releasing hormone receptor): Gnrhr<hh>/Gnrhr<hh> PMID:15625238
- Gprc6a (G protein-coupled receptor, family C, group 6, member A): Gprc6a<tm1Ldq>/Gprc6a<tm1Ldq> PMID:19050760
- Ffar1 (free fatty acid receptor 1): Ffar1<tm1Dgen>/Ffar1<tm1Dgen> PMID:18678612
- Pnpla2 (patatin-like phospholipase domain containing 2): Pnpla2<tm1Rze>/Pnpla2<tm1Rze> PMID:16675698
- Mboat4 (membrane bound O-acyltransferase domain containing 4): Mboat4<tm2Vlcg>/Mboat4<tm2Vlcg> PMID:21965605
- Lep (leptin): Lep<ob>/Lep<ob> PMID:12000791
- Hif1an (hypoxia-inducible factor 1, alpha subunit inhibitor): Hif1an<tm1.2Rsjo>/Hif1an<tm1.2Rsjo> PMID:20399150
- Crh (corticotropin releasing hormone): Crh<tm1Maj>/Crh<tm1Maj> PMID:15159534
- Ahr (aryl-hydrocarbon receptor): Ahr<tm1Bra>/Ahr<tm1Bra> PMID:12151645
- Ncor2 (nuclear receptor co-repressor 2): Ncor2<tm1Rev>/Ncor2<tm1Rev> PMID:24191050
- Thrb (thyroid hormone receptor beta): Thrb<tm1.1Syc>/Thrb<tm1.1Syc> PMID:11069286
- Drd2 (dopamine receptor D2): Drd2<tm1Mok>/Drd2<tm1Mok> PMID:9140068
- Bbs4 (Bardet-Biedl syndrome 4): Bbs4<Gt1Nk>/Bbs4<Gt1Nk> PMID:16794820
- Zeb1 (zinc finger E-box binding homeobox 1): Zeb1<Tw>/Zeb1<+> PMID:21980308; Zeb1<tm1.1Ajg>/Zeb1<tm2.1Ajg> PMID:21980308
- Slc16a2 (solute carrier family 16 (monocarboxylic acid transporters), member 2): Slc16a2<tm1.1Sref>/Y PMID:16709608; Slc16a2<tm1.1Sref>/Slc16a2<tm1.1Sref> PMID:16709608
- Pde3b (phosphodiesterase 3B, cGMP-inhibited): Pde3b<tm1Yhc>/Pde3b<tm1Yhc> PMID:17143332
- Igf2 (insulin-like growth factor 2): Igf2<tm1Rob>/Igf2<+> PMID:9389646
- Avp (arginine vasopressin): Avp<tm1Lja>/Avp<+> PMID:14660745
- Sik3 (SIK family kinase 3): Sik3<tm1Htake>/Sik3<tm1Htake> PMID:22662228
- Gpr142 (G protein-coupled receptor 142): Gpr142<tm1Lex>/Gpr142<tm1Lex> PMID:27322810
- Fto (FTO alpha-ketoglutarate dependent dioxygenase): Fto<tm1Urt>/Fto<tm1Urt> PMID:19234441
- Grn (granulin): Grn<tm1.1Aidi>/Grn<tm1.1Aidi> PMID:30271659
- Slc5a1 (solute carrier family 5 (sodium/glucose cotransporter), member 1): Slc5a1<tm1.1Koep>/Slc5a1<tm1.1Koep> PMID:22124465
- Cyp11a1 (cytochrome P450, family 11, subfamily a, polypeptide 1): Cyp11a1<tm2Bcc>/Cyp11a1<tm2Bcc> PMID:18174359

Identifier: MP:0005418
Parent terms: is a abnormal hormone level; is a abnormal blood homeostasis
Child terms with annotated genes: abnormal circulating insulin level (475); abnormal circulating glucagon level (38); abnormal circulating parathyroid hormone level (26); abnormal circulating gonadotropin level (110); abnormal circulating glucocorticoid level (92); abnormal circulating estrogen level (49); abnormal circulating mineralocorticoid level (37); abnormal circulating insulin-like growth factor I level (69); abnormal circulating gastrin level (10); abnormal circulating pituitary hormone level (169); abnormal circulating progesterone level (44); abnormal circulating thyroxine level (52); abnormal circulating triiodothyronine level (29); abnormal circulating atrial natriuretic factor level (6); abnormal circulating antidiuretic hormone level (9); abnormal circulating adrenaline level (20); abnormal circulating noradrenaline level (17); abnormal circulating leptin level (214); abnormal circulating pancreatic peptide level (3); abnormal circulating androgen level (74); abnormal circulating erythropoietin level (10); abnormal circulating ghrelin level (12); abnormal circulating osteocalcin level (11); increased circulating hormone level (548); decreased circulating hormone level (534); abnormal circulating anti-Mullerian hormone level (1); abnormal circulating resistin level (5); abnormal circulating angiotensin II level (11)
